Cytotoxic CD4+ T cell, Bone marrow
Homo sapiens, CellMarker 2.0

Cell Ontology: CL:0000934
Papers: CD4 + and CD8 + cytotoxic T lymphocytes may induce mesenchymal cell apoptosis in IgG 8-related disease. The Journal of allergy and clinical immunology 2020 (PMID 32485263)
Tissue: Bone marrow
Condition: normal

Marker genes (2):
- CD4 (CD4 molecule): review (PMID 32485263)
- GZMA (granzyme A): review (PMID 32485263)
